Set: Human parainfluenza virus 1 strain Washington/1964 F glycoprotein (gene: F)
Species: Homo sapiens
Database: Enrichr library Virus-Host PPI P-HIPSTer 2020
Set type: human proteins that interact, or are predicted to interact, with a virus or viral protein
Resource: http://phipster.org/

Genes (13):
YWHAE, YWHAG, YWHAZ, YWHAB, GRB2, STAT1, YWHAQ, ATM, YWHAH, SRC, STAT3, ESR1, RARA
